DYNLRB2 (Homo sapiens): relations recorded in MSigDB transcription factor motif sets

DYNLRB2 has its expression controlled by IL10; MEIS1; NRF1; REPIN1; RFX1; TGIF1.